PMC9046840-DataSheet 1.docx-0-Table S1 The Tryptophan-Related And Kynurenine-Related Genetic Variants Used For The MR Analysesa 10 NR3C2
Homo sapiens, Enrichr library Rummagene transcription factors

Study: PMC9046840
Set type: gene sets mined from supplementary tables of open-access papers
Resource: https://rummagene.com/

Genes (11):
DGKB, EDIL3, ERGIC1, FTO, GREB1, IDO2, P3H2, SH2B3, SLC7A5, TGFBR3, ZPR1
